Gene-disease associations from all sources, text mining included, DisGeNET
Organism: Homo sapiens
Each line gives the genes, then the name.

CSN1S1, MPO -> Male accessory gland infection
NANOS1, ARMC2, WDR66 -> Male infertility with teratozoospermia due to single gene mutation
IFT122 -> Malformation of the hepatic ductal plate
GRIP1, FRAS1, FREM2 -> Malformed lacrimal duct
PLA2G1B, YWHAZ, PLB1, THSD7A -> Malignancy-associated membranous nephropathy
PROM1 -> Malignant Adult Brain Neoplasm
CALB2, GLI1, TP53 -> Malignant Ameloblastoma
COL4A1, ROCK2 -> Malignant Atrophic Papulosis
IFNA1, IFNA13, IFNB1 -> Malignant Childhood Central Nervous System Neoplasm
CCN2 -> Malignant Childhood Hemangiopericytoma
H3-3A, H3-3B, TP53 -> Malignant Giant Cell Tumor of Bone
FOXL2, DICER1, CTNNB1 -> Malignant Granulosa Cell Tumor
DDIT3 -> Malignant Lipomatous Neoplasm
LYN, PLAG1, PSMC6P1 -> Malignant Mixed Tumor
TP53, EGFR -> Malignant Neoplasm of Lung - Multiple Primary Sites
CBL, FANCM -> Malignant Ovarian Germ Cell Neoplasm
QPCT -> Malignant Ovarian Sex Cord-Stromal Tumor
TG -> Malignant Ovarian Teratoma
PADI4 -> Malignant Ovarian Thecoma
KLK3, AR, EGFR, ERBB2 -> Malignant Phyllodes Tumor of Prostate
PAX8 -> Malignant Placental Neoplasm
TP53 -> Malignant Proliferating Pilar Tumor
SMARCB1 -> Malignant Rhabdoid Tumor, Somatic
IGF1, SMARCB1, TP53 -> Malignant Smooth Muscle Neoplasm
CDK1, CRP, ERBB3, FOXM1 -> Malignant Solid Neoplasm
VIP, MSH2, SST, CXCR4, SMUG1 -> Malignant Vipoma
PTCH1 -> Malignant basal cell tumor
HOXA1, KRAS, NEUROG1 -> Malignant biliary obstruction
PHF1 -> Malignant chondroid syringoma
PTEN -> Malignant epithelial neoplasm of lung
TG, NKX2-1 -> Malignant epithelial neoplasm of thyroid
TP53, MUC16 -> Malignant epithelial tumor of ovary
HLA-A -> Malignant essential hypertension
MSH6, MLH1, MSH2 -> Malignant genitourinary tract tumor
BEST1 -> Malignant glaucoma
BRD7, CD68, SMUG1 -> Malignant granular cell tumor
RYR1 -> Malignant hyperthermia susceptibility type 1
CACNA1S -> Malignant hyperthermia susceptibility type 5
MME -> Malignant lymphoma - centrocytic
CCND1, ATM, IGH, BCL2, MLSM7 -> Malignant lymphoma - lymphocytic, intermediate differentiation
